# elongation factor-2 kinase activity

Organism: Xenopus tropicalis
Source: Gene Ontology annotations
Aspect: molecular function
Evidence codes: IBA biological aspect of ancestor; IEA electronic annotation

Catalysis of the reaction: ATP + [elongation factor 2] = ADP + [elongation factor 2] phosphate.

Genes annotated directly (1):
- eef2k (eukaryotic elongation factor 2 kinase): enables, IEA; IBA

Identifier: GO:0004686
Synonyms: eEF-2 kinase activity
Parent terms: is a calcium/calmodulin-dependent protein kinase activity
